Organism: Homo sapiens
Source: Probes & Drugs

Targets (5):
- CHRM5 (cholinergic receptor muscarinic 5): biochemical pActivity 6.7
- CHRM3 (cholinergic receptor muscarinic 3): biochemical pActivity 6.7
- CHRM2 (cholinergic receptor muscarinic 2): biochemical pActivity 6.7
- CHRM4 (cholinergic receptor muscarinic 4): biochemical pActivity 6.7
- CHRM1 (cholinergic receptor muscarinic 1): biochemical pActivity 6.7

Compound: PD217330
